Organism: Homo sapiens
Source: GeneSigDB
Tissue: Breast
Study organism: Human
Platform: affy_U133Plus2
Source paper: PMID 20368555, TS-21

Genes (183):
MACF1, CTTN, ACOT13, ABHD5, GALK2, NQO1, FRZB, MYCBP2, FAM117A, COG8, TMEM132A, PWP2, EMC9, BBX, PFDN2, ZNF266, ESRP2, DEF8, MCM4, ARB2A, NUP93, FAM13B, TFPT, H2AZ2, PDXK,
TESK1, H2AZ1, SOX2, SNRPA1, EXO1, TTC28, CHAC1, EDEM2, BUB1B, ERO1A, EMC8, CD302, RNASEH1, ZP2, N4BP2L1, GRID2, AARS1, GFPT1, TIMM17A, CRIM1, CREBL2, AFF1, MTCH2, ZBTB20, JPT1,
SLC26A6, RESF1, MARS1, DHCR7, SRD5A1, NUSAP1, PSMB5, MAP1LC3B2, ANXA2P2, TMX4, SIK3, PRCP, CIAO2B, TUBB3, CCNB1, CCNA2, SURF2, PDHA1, JAK1, MVD, ULBP2, ZNF136, STAT5B, DHFR, MMP15,
CFAP20, FA2H, SETBP1, SMARCA2, PTK6, ADGRG1, KIF20A, SPARCL1, RGS5, CEACAM7, NUDT21, HSP90AA1, TUBB4B, CCNB2, TNKS, TMSB10, BUB1, KPNA1, PPP3CB, SYNRG, SPRR1A, NEK2, GAPDH, MIR568, FAM8A1,
TRADD, CKMT1A, C1orf35, BCL2, SERINC4, PFKP, ITGB6, FAXDC2, AICDA, SLC25A12, COG4, MOGS, NCAPG, SFN, TUBB4A, CPT1A, EFCAB14, UBE2A, DDX39A, DLGAP5, UCK2, THUMPD1, HLCS, DLGAP4, ANKRD12,
CCT3, PEX13, RUSC1, UFD1, CDKN3, GIPC1, PGK1, GRB7, SPRR3, RETREG2, SQLE, PPME1, HSBP1, TEAD4, ZNF395, TMEM208, RFC2, GPRASP1, MEF2C, JADE2, BYSL, HRAS, ZDHHC17, DBNDD1, CEP68,
CIAPIN1, EIF4EBP1, MARCHF8, CDT1, MELK, KCTD12, TASOR, AC040173.1, MIR1227, CXCL8, AHSA1, RRM2, ANXA2, RAD51, MRPL17, PVR, RPP25, RSBN1, AC026271.3, PPFIA1, CBX7, CCT7, PCM1, CRYBG2, AP1G1,
NOL3, PIEZO1, BRINP3, HEATR3, FLAD1, CCDC25, TALDO1, KMT5A

Signature: Breast_Barry10_205genes
GSE1456 Recurrence Predictor Gene List; A total of 205 probe sets (representing 184 genes) identified with a false discovery rate < 0.01. These probe sets contain an over-representation of genes involved in cell cycles (20 genes; P < .001)  cytokinesis (seven genes; P = .004)  and cellular metabolism (84 genes; P = .004)
